ventral furrow formation (GO:0007370)
Drosophila melanogaster, FlyEnrichr library GO Biological Process GeneRIF

Set type: genes linked to the term through PubMed papers that mention both

Genes (11):
- Brd (Bearded)
- dpp (decapentaplegic)
- emc (extra macrochaetae)
- ey (eyeless)
- fog (folded gastrulation)
- Gprk2 (G protein-coupled receptor kinase 2)
- neur (neuralized)
- pbl (pebble)
- sna (snail)
- twi (twist)
- wg (wingless)
